Organism: Homo sapiens
Source: GenCC gene-disease validity submissions

Genes (1):
- REEP1 (receptor accessory protein 1): limited (autosomal recessive, Ambry Genetics); limited (autosomal recessive, Labcorp Genetics (formerly Invitae)) PMID:27066569 PMID:31872057; strong (autosomal recessive, PanelApp Australia) PMID:22703882 PMID:27066569

Disease: spinal muscular atrophy, distal, autosomal recessive, 6
Identifier: MONDO:0859279
